# distal arthrogryposis type 2B3

Organism: Mus musculus
Source: Alliance of Genome Resources disease annotations
Evidence codes: IEA electronic annotation

A distal arthrogryposis type 2B that has material basis in heterozygous mutation in the MYH3 gene on chromosome 17p13.1.

Associated genes (10):
- Myh2 (myosin, heavy polypeptide 2, skeletal muscle, adult): implicated via orthology, IEA based on Mhc (Dme)
- Myh1 (myosin, heavy polypeptide 1, skeletal muscle, adult): implicated via orthology, IEA based on Mhc (Dme)
- Myh8 (myosin, heavy polypeptide 8, skeletal muscle, perinatal): implicated via orthology, IEA based on Mhc (Dme)
- Myh7b (myosin, heavy chain 7B, cardiac muscle, beta): implicated via orthology, IEA based on Mhc (Dme)
- Myh4 (myosin, heavy polypeptide 4, skeletal muscle): implicated via orthology, IEA based on Mhc (Dme)
- Myh7 (myosin, heavy polypeptide 7, cardiac muscle, beta): implicated via orthology, IEA based on Mhc (Dme)
- Myh6 (myosin, heavy polypeptide 6, cardiac muscle, alpha): implicated via orthology, IEA based on Mhc (Dme)
- Myh13 (myosin, heavy polypeptide 13, skeletal muscle): implicated via orthology, IEA based on Mhc (Dme)
- Myh15 (myosin, heavy chain 15): implicated via orthology, IEA based on Mhc (Dme)
- Myh3 (myosin, heavy polypeptide 3, skeletal muscle, embryonic): implicated via orthology, IEA based on MYH3 (Hsa), Mhc (Dme)

Identifier: DOID:0111602
Synonyms: DA2B3; distal arthrogryposis type 2B3 (Sheldon-Hall)
Parent terms: is a autosomal dominant disease; is a distal arthrogryposis type 2B
